Gene set: Plasmalogens synthesis deficiency isolated
Species: Homo sapiens
Database: Enrichr library Rare Diseases AutoRIF Gene Lists
Set type: genes associated with a disease
Resource: https://amp.pharm.mssm.edu/geneshot/

Genes (10):
F3, GFAP, NEUROD6, NES, NTS, CNP, GNPAT, MFF, PEX5, FIS1
